# Testicular germ cell cancer

Organism: Homo sapiens
Source: miEAA, MNDR precursor

microRNAs (2):
hsa-mir-372 hsa-mir-373
